Organism: Caenorhabditis elegans
Source: TargetScan Worm 6.2
Method: predicted from conserved seed matches in 3' UTRs; 8mer sites are usually the strongest, then 7mer-m8 and 7mer-A1

Predicted targets with a conserved site (159):
toca-1, oef-1, C52B9.4, inx-1, K10G9.2, nlp-67, obr-2, shw-1, csk-1, mam-1, kin-2, epn-1, dyn-1, abl-1, ceh-30, mrp-5, ell-1, gbb-1, dop-3, ZK355.2, ceh-31, spin-3, bbs-8, H01M10.1, ptrn-1,
aat-7, M153.3, got-2.2, nitrophenylphosphatase, rgs-1, bli-4, rpn-6.1, snx-17, srr-4, sup-12, snf-1, R05H11.2, clc-7, slt-1, lipase, phosphofructokinase, C30F12.4, nlp-33, add-1, cbd-1, sel-11, mig-13, hyl-2, odd-2, unc-1,
unc-115, nhr-1, frm-3, T23F11.4, asns-2, hda-4, rfgp-2, calu-1, unc-9, F32D8.15, grk-1, rgl-1, tni-1, nra-3, unc-6, attf-6, srdf-3, asd-2, F16F9.1, F46C8.3, mls-2, dnj-24, T10G3.1, dgn-1, drap-1,
mltn-9, clc-2, T21C9.9, C05E11.3, mig-2, ajm-1, egl-13, dhs-13, uso-1, ldb-1, snf-6, F17E5.2, pat-9, clic-1, pag-3, agmo-1, inx-3, unc-97, syg-1, sem-5, F35A5.8, D1054.18, hlh-11, wee-1.3, H01A20.2,
dmd-7, ZK809.5, nhr-3, abu-12, ptc-1, C34D10.1, W01C8.5, ncx-10, swan-2, mdl-1, nhr-14, nas-13, lin-14, tmem-184, flp-1, adt-1, C01C4.3, F58H10.1, nmy-1, ftt-2, T14B4.3, myrf-2, F15G9.5, F46H5.2, kpc-1,
bath-44, T14G8.3, pst-1, F19C7.8, K04F10.3, ncr-1, spc-1, ptp-4A2, unc-11, Y51H4A.25, aakg-4, rskd-1, F53A2.1, nlp-8, lsy-2, prom-1, peb-1, fem-3, ncx-4, D2024.5, C05A9.2, gei-15, mec-2, M03C11.3, fkb-1,
alg-1, nucb-1, spp-16, C02F12.8, ztf-17, srv-5, T07D4.2, frpr-16, npr-40

microRNA family (representative): cel-miR-229
